Organism: Drosophila melanogaster
Source: FlyBase phenotype annotations (phenotypic class, or the anatomical structure affected)

Genes whose perturbation gives this phenotype (5):
- eyg (eyegone): eyg<C53> (embryonic stage) PMID:9753671
- hkb (huckebein): hkb<351> (embryonic stage) PMID:38275142; hkb<121> (embryonic stage) PMID:38275142
- rib (ribbon): rib<1> (embryonic stage) PMID:9286684; rib<1> PMID:11532922
- Ser (Serrate): Ser<RX82> PMID:12798300
- trh (trachealess): trh<ET> (embryonic stage)

Phenotype: embryonic/larval salivary gland duct
Y-shaped tube that carries the secretions from the salivary glands to the embryonic/larval mouth.
Identifier: FBbt:00001880
Synonyms: larval salivary gland duct
Parent terms: is a duct; part of embryonic/larval salivary gland
Child terms with annotated genes: embryonic/larval salivary gland common duct (1)
